Organism: Mus musculus
Source: miEAA, miRPathDB GO Biological process mature

microRNAs (1):
mmu-miR-16-5p

microRNA set: lactate biosynthetic process
